# Breast_Cappelletti08_17genes_NonResponderToremifene_down

Organism: Homo sapiens
Source: GeneSigDB
Tissue: Breast
Study organism: Human
Platform: Custom cDNA Array
Source paper: PMID 18508997, Table4b1

Table 4 Genes modulated by toremifene treatment in non-responder patients. RNA taken from women aged 65 years or older with operable or locally advanced ER-positive (ER+) breast cancer who were given pre-operative anti-estrogen toremifene. Downregulated genes *Only those genes that are modulated in non-responders are reported  excluding genes common to other gene lists.

Genes (12):
- ARPC4 (actin related protein 2/3 complex subunit 4)
- C1QTNF7 (C1q and TNF related 7)
- CLDN18 (claudin 18)
- DLD (dihydrolipoamide dehydrogenase)
- GRK3 (G protein-coupled receptor kinase 3)
- NCOA5 (nuclear receptor coactivator 5)
- SBNO1 (strawberry notch homolog 1)
- SRPK2 (SRSF protein kinase 2)
- TAF1B (TATA-box binding protein associated factor, RNA polymerase I subunit B)
- TXK (TXK tyrosine kinase)
- ZNF331 (zinc finger protein 331)
- ZNF677 (zinc finger protein 677)
